Organism: Homo sapiens
Source: Harmonizome dataset TISSUES Text-mining Tissue Protein Expression Evidence Scores
Set type: tissue
Association: protein-tissue associations from automated text-mining of biomedical literature
Measurement: association by text-mining

Genes (32):
- KNTC1 (kinetochore associated 1)
- SFI1 (SFI1 centrin binding protein)
- AKTIP (AKT interacting protein)
- AXIN2 (axin 2)
- TADA1 (transcriptional adaptor 1)
- PTGDR (prostaglandin D2 receptor)
- DAND5 (DAN domain BMP antagonist family member 5)
- AK6 (adenylate kinase 6)
- C1D (C1D nuclear receptor corepressor)
- DLL1 (delta like canonical Notch ligand 1)
- ARHGDIA (Rho GDP dissociation inhibitor alpha)
- BAG1 (BAG cochaperone 1)
- CDK4 (cyclin dependent kinase 4)
- NEFH (neurofilament heavy chain)
- ZEB1 (zinc finger E-box binding homeobox 1)
- CDK6 (cyclin dependent kinase 6)
- HFE (homeostatic iron regulator)
- CCND2 (cyclin D2)
- CASP8 (caspase 8)
- PARP1 (poly(ADP-ribose) polymerase 1)
- TBX1 (T-box transcription factor 1)
- EZR (ezrin)
- HGF (hepatocyte growth factor)
- S100B (S100 calcium binding protein B)
- CCNB1 (cyclin B1)
- GRIN2B (glutamate ionotropic receptor NMDA type subunit 2B)
- CDK2 (cyclin dependent kinase 2)
- GUSB (glucuronidase beta)
- MTOR (mechanistic target of rapamycin kinase)
- STAT3 (signal transducer and activator of transcription 3)
- CCND1 (cyclin D1)
- CDH1 (cadherin 1)

Gene set: cone
A mass of ovule-bearing or pollen-bearing scales or bracts in trees of the pine family or in cycads that are arranged usually on a somewhat elongated axis. (BRENDA Tissue and Enzyme Source Ontology, BTO_0000280)
